# CUCCCAC

Organism: Sus scrofa
Source: miEAA, miRBase Seed family mature

microRNAs (1):
- ssc-miR-532-3p
